Disease: coralliform cataract
Species: Homo sapiens
Database: GenCC gene-disease validity submissions
Identifier: MONDO:0020375

Genes (1):
- CRYGD (crystallin gamma D): supportive (autosomal dominant, Orphanet) PMID:18334953 PMID:21552497
